Organism: Homo sapiens
Source: Harmonizome dataset TISSUES Curated Tissue Protein Expression Evidence Scores
Set type: tissue
Association: protein-tissue associations by integrating evidence from manual literature curation
Measurement: association by literature curation

Genes (2165):
AARS2, AARSD1, ABCA13, ABCA3, ABCA6, ABCB9, ABCD2, ABCD3, ABCF2, ABCG4, ABHD1, ABHD11, ABHD14A, ABHD14B, ABHD3, ABHD6, ABI3BP, ABL1, ACAA2, ACAD9, ACADVL, ACAT2, ACBD3, ACBD6, ACE,
ACE2, ACKR1, ACOT2, ACOX1, ACP5, ACTG1, ACTR3C, ACVR1, ADAM9, ADAMDEC1, ADAMTS12, ADAMTS14, ADAMTS8, ADAMTSL1, ADAP1, ADCY4, ADGRF1, ADGRG3, ADGRL1, ADH7, ADIPOR1, ADIPOR2, ADORA3, AFAP1, AFAP1L1,
AFP, AFTPH, AGAP11, AGBL2, AGER, AGPAT1, AGPAT5, AGR3, AGTR2, AHCYL2, AHSA1, AIF1L, AK9, AKAP10, AKAP13, AKAP14, AKAP19, AKAP7, AKAP9, AKIRIN2, AKR1C1, AKR1C2, AKR1C3, AKR1E2, ALAS2,
ALCAM, ALDH3A2, ALDH3B1, ALDH4A1, ALDOA, ALG10, ALG11, ALG13, ALKBH3, ALKBH4, ALKBH8, ALOX15, ALS2CL, ALYREF, AMZ2, ANAPC16, ANAPC5, ANGPT1, ANGPT2, ANKFY1, ANKHD1, ANKMY1, ANKRD13D, ANKRD26, ANKRD49,
ANXA1, ANXA10, ANXA5, ANXA8, ANXA8L1, AOC3, AOPEP, AP3M2, AP4B1, AP4S1, APBA3, APBB2, APCDD1L, APEX1, APEX2, APH1A, APLP2, APOC1, APOC4, APOO, APTX, AQP10, AQP3, AQP4, ARCN1,
AREL1, ARF3, ARF5, ARF6, ARFGAP3, ARFIP2, ARG2, ARHGAP22, ARHGAP39, ARHGAP5, ARHGDIA, ARHGEF15, ARID4B, ARL6, ARL6IP4, ARL6IP5, ARL6IP6, ARPC1A, ARPP21, ARRB1, ARRB2, ARSG, ARSI, ARSK, ASB14,
ASB3, ASCL1, ASH1L, ASPH, ASRGL1, ASTE1, ATAD1, ATAD3A, ATF1, ATF3, ATF4, ATF7IP2, ATG13, ATG14, ATG3, ATG4D, ATG9A, ATP12A, ATP1A4, ATP1B3, ATP5F1A, ATP5F1C, ATP5F1D, ATP5IF1, ATP5MC1,
ATP5MC2, ATP5MG, ATP5MJ, ATP6V0A4, ATP6V1B1, ATP6V1D, ATP6V1E1, ATP6V1F, ATP8B2, ATRIP, ATRN, ATXN2, ATXN7, AURKB, AVP, AVPR1A, AVPR1B, AVPR2, AZIN1, B2M, B3GALT5, B3GNT9, B4GALT5, B4GALT6, B9D2,
BACE1, BAD, BAG1, BAG3, BAG4, BAIAP2L1, BAK1, BARX1, BASP1, BATF2, BATF3, BAZ2A, BBOF1, BBS10, BCAP31, BCAR3, BCAS2, BCAT1, BCAT2, BCKDHA, BCKDK, BCL2L1, BCL2L14, BCL2L2, BCL3,
BDH1, BDKRB1, BDKRB2, BDP1, BFAR, BHMT, BIN3, BIRC5, BLCAP, BLMH, BMP5, BOD1, BPIFA1, BPIFB1, BPIFB2, BRCC3, BRD9, BRME1, BST1, BTLA, BUB1, BYSL, C12orf57, C14orf119, C14orf93,
C18orf32, C19orf33, C19orf47, C1D, C1orf116, C1orf162, C1orf54, C1orf87, C1QBP, C1QTNF7, C2CD5, C3AR1, C3orf52, C4BPA, C5AR2, C6orf58, CA12, CA14, CA4, CABLES1, CABP4, CACNA1A, CACNA1B, CACNA1C, CACNA1D,
CAD, CADPS2, CALB1, CALCRL, CALD1, CALM1, CALM2, CALM3, CALN1, CAMK2B, CAMK4, CAMKMT, CAMKV, CAMSAP1, CANT1, CANX, CAPN15, CAPNS1, CARF, CARS1, CARS2, CASK, CASP6, CASP7, CAST,
CAV1, CBFA2T3, CBLB, CBLL1, CBS, CBX6, CBX8, CC2D1A, CCAR1, CCBE1, CCDC124, CCDC167, CCDC25, CCDC28B, CCDC39, CCDC78, CCKBR, CCL11, CCL13, CCL18, CCL19, CCL25, CCL26, CCN1, CCNB1IP1,
CCND3, CCNE2, CCNJL, CCNL1, CCNQ, CCNT2, CCPG1, CCR2, CCRL2, CCSER2, CCT3, CCT5, CCT6A, CD109, CD163L1, CD180, CD1B, CD200R1, CD207, CD274, CD276, CD28, CD2BP2, CD300C, CD300E,
CD300LF, CD300LG, CD302, CD44, CD55, CD63, CD99, CD99L2, CDC34, CDC37L1, CDC40, CDC42EP2, CDC42EP3, CDC45, CDCA5, CDCA7L, CDCA8, CDH1, CDH16, CDH19, CDH26, CDHR2, CDHR3, CDIP1, CDK10,
CDK17, CDK5, CDK5RAP1, CDK5RAP2, CDK7, CDKAL1, CDKN1A, CDON, CDS1, CEACAM6, CEACAM8, CEBPG, CELF1, CELF4, CEND1, CENPBD1P, CENPO, CENPT, CENPW, CEP112, CEP131, CEP152, CEP19, CEP20, CEP41,
CEP72, CEP85L, CEP97, CERS4, CERT1, CES1, CETN3, CFAP410, CFAP47, CFAP52, CFAP68, CFAP91, CFC1, CFC1B, CFL1, CH25H, CHCHD2, CHCHD6, CHD7, CHD8, CHFR, CHGB, CHIA, CHKB, CHLSN,
CHMP4B, CHPF2, CHRDL1, CHRFAM7A, CHRNA3, CHRND, CHST11, CHST14, CHST15, CHST6, CHST9, CHTF18, CHURC1, CIAO2A, CIMAP3, CIPC, CIRBP, CISD1, CISH, CKAP4, CKB, CKMT1A, CKMT1B, CKS2, CLCA2,
CLCF1, CLCN2, CLCN3, CLDN11, CLDN19, CLDN22, CLDN5, CLEC12A, CLEC3B, CLEC4A, CLEC7A, CLIC2, CLINT1, CLK2, CLN3, CLN6, CLOCK, CLP1, CLSTN2, CLTA, CLTB, CLXN, CMSS1, CMTM3, CMTR1,
CMTR2, CNBP, CNGA4, CNIH3, CNPY3, CNR1, CNTF, COCH, COG1, COL21A1, COL28A1, COL6A5, COL8A1, COLEC11, COLEC12, COLQ, COMTD1, COPB2, COPRS, COPS3, COPS7B, COQ2, COQ4, COQ5, COQ6,
COQ9, CORO1C, COTL1, COX19, COX7A2L, COX7C, CPA3, CPLANE1, CPM, CPNE3, CPVL, CPXM2, CRACR2A, CRB3, CRBN, CREB3L2, CREB5, CREBRF, CRELD1, CRELD2, CRIP2, CRIPAK, CRISP3, CRISPLD1, CRK,
CRKL, CRLF1, CRLF2, CRMP1, CRNKL1, CRYZ, CSAG2, CSAG3, CSGALNACT2, CSK, CSNK1A1, CSNK1E, CSNK2A1, CST7, CSTPP1, CTBP1, CTC1, CTDSPL, CTF1, CTH, CTLA4, CTNNA1, CTNNBIP1, CTPS2, CTSF,
CTSH, CUL4A, CUL9, CUTC, CXCL16, CXCL17, CXCL3, CXCL8, CXCR3, CXCR4, CXXC5, CYB561, CYB5R1, CYBC1, CYBRD1, CYC1, CYP1B1, CYP20A1, CYP2F1, CYP2W1, CYP4B1, CYP4F2, CYP4F3, CYP4X1, CYRIB,
CYTH2, DACH2, DAGLB, DAXX, DAZAP1, DAZAP2, DBF4B, DCAF11, DCAF12, DCAF16, DCAKD, DCANP1, DCBLD2, DCLRE1A, DCLRE1C, DCN, DCTD, DCTN1, DCTN5, DCUN1D1, DCUN1D3, DCXR, DDB1, DDC, DDI2,
DDIT4L, DDR1, DDX1, DDX23, DDX31, DDX39A, DDX42, DDX59, DDX6, DECR2, DEDD2, DEFA4, DEFB103A, DEFB103B, DEFB104A, DEFB104B, DEFB106A, DEFB106B, DEFB118, DEFB119, DEFB125, DEFB127, DEGS1, DEUP1, DFFB,
DGCR2, DGLUCY, DHDDS, DHPS, DHRS12, DHRS13, DHRS4, DHRS7B, DHRS9, DHX34, DIAPH1, DICER1, DIMT1, DIO2, DIPK2A, DIS3, DKK2, DLC1, DLG3, DLGAP5, DLST, DLX5, DMAC2, DMBT1, DMGDH,
DNAH1, DNAH10, DNAH11, DNAH12, DNAH2, DNAH3, DNAH5, DNAH6, DNAH7, DNAH8, DNAH9, DNAI1, DNAJA3, DNAJA4, DNAJB1, DNAJB11, DNAJB2, DNAJC11, DNAJC19, DNAJC30, DNAJC7, DNAL4, DNALI1, DNASE2B, DNM1L,
DNMT3A, DNTTIP1, DOCK8, DOHH, DOLPP1, DPAGT1, DPEP2, DPP9, DPT, DPY19L3, DPYSL5, DRC3, DRD2, DRG1, DRG2, DSTN, DTHD1, DTNBP1, DUOX1, DUOXA1, DUSP10, DUSP14, DUSP22, DUSP23, DUSP26,
DUT, DYNLL2, DYRK4, E2F5, E2F6, E2F8, EBAG9, ECE1, ECE2, ECHDC3, ECI1, ECSIT, ECT2, EDC4, EDEM3, EDIL3, EDN3, EDNRA, EDNRB, EED, EEF1A2, EEF1AKMT3, EEF1D, EEF1G, EEF2KMT,
EFCAB6, EFEMP1, EFHB, EFHD1, EFHD2, EFNB2, EGFLAM, EGLN1, EGLN2, EGLN3, EHD2, EHF, EI24, EIF1, EIF2B2, EIF2B4, EIF2B5, EIF2S2, EIF3D, EIF3E, EIF3F, EIF3H, EIF3I, EIF3J, EIF3M,
EIF4A1, EIF4A2, EIF4B, EIF6, ELAC2, ELANE, ELF1, ELF5, ELMO1, ELMOD3, ELOVL7, EMB, EMC2, EMC7, EMC8, EMCN, EMP2, EMP3, ENO1, ENOSF1, ENSA, ENTPD1, EPB41L3, EPCAM, EPHX2,
EPN3, EPRS1, EPS15, EPS8, ERCC1, ERI3, ERO1A, ERP27, ERP29, ESM1, ESS2, ETFA, ETFDH, ETS1, ETV1, ETV7, EVL, EXD2, EXD3, EXOC3, EXOC3L2, EXOSC2, EXT1, EYA2, F11R,
F2RL3, FA2H, FADD, FAF2, FAIM2, FAM111A, FAM111B, FAM114A1, FAM120A, FAM133B, FAM162B, FAM32A, FAM76B, FAM89B, FAN1, FANCD2, FARSA, FASTKD5, FBF1, FBLIM1, FBLN5, FBP1, FBXL14, FBXL15, FBXO22,
FBXO6, FBXW11, FBXW2, FCGR2A, FCGR3A, FCHO2, FCN1, FCN3, FCRL3, FDFT1, FDX1, FDXR, FECH, FEM1C, FEN1, FERMT2, FERMT3, FGF10, FGF13, FGF18, FGF21, FGF5, FGFBP1, FGFBP2, FGFR1,
FHL1, FHL5, FKBP1A, FKBP7, FKBP9, FKBPL, FLCN, FLNC, FLOT1, FLT1, FMO2, FMO3, FMO5, FNBP1L, FNDC3B, FNIP1, FNTA, FOLH1, FOS, FOSL2, FOXA1, FOXA2, FOXB1, FOXF1, FOXF2,
FOXJ1, FOXJ2, FOXJ3, FOXK1, FOXM1, FOXP1, FOXP4, FOXQ1, FOXRED1, FPGS, FRAT1, FRAT2, FRMD8, FSCN1, FSTL4, FTO, FUBP3, FURIN, FUS, FUT3, FUT7, FUT8, FUZ, FXYD1, FXYD3,
FXYD6, FYCO1, FZD1, FZD10, FZD2, FZD4, FZD6, FZD7, G0S2, G3BP2, G6PD, GAB3, GABRP, GADD45A, GADD45B, GADD45G, GADD45GIP1, GADL1, GAGE2D, GALK1, GALNT12, GALNT2, GALNT3, GAPDH, GAREM1,
GART, GAS6, GAS7, GATA4, GATAD1, GATAD2B, GATD1, GATD3, GBA2, GBGT1, GBP6, GCAT, GCK, GCNA, GCNT1, GCNT2, GCOM1, GDI1, GEMIN8, GET4, GFI1, GFOD2, GFRA1, GFRA3, GGACT,
GGCT, GGT1, GGTLC1, GHITM, GIMAP1, GIMAP2, GIMAP4, GIMAP5, GIPC1, GIT1, GJB4, GJD3, GK5, GLA, GLB1L3, GLG1, GLI4, GLIS1, GLYATL1, GLYCTK, GMFG, GMNN, GMPR2, GNA15, GNAI1,
GNB1L, GNG10, GNG11, GNL3L, GNPAT, GOLT1B, GOPC, GORASP1, GOSR2, GOT1, GP1BA, GP5, GPA33, GPAA1, GPATCH2, GPC1, GPC4, GPD2, GPHRA, GPHRB, GPKOW, GPN3, GPR132, GPR155, GPR162,
GPR173, GPR20, GPR4, GPR68, GPR87, GPRASP2, GPRC5A, GPSM3, GPT2, GPX3, GPX4, GRAMD1C, GRAMD2B, GRAP2, GRB2, GRB7, GRHL1, GRINA, GRN, GRP, GRPR, GRSF1, GSDMB, GSPT1, GSR,
GSS, GSTA2, GSTM4, GSTT1, GSTT2, GSTT2B, GTF2A2, GTF2H1, GUCY1B1, GUF1, GUK1, GULP1, GUSB, GYPA, GYPE, GZF1, H1-10, H2AC11, H2AC20, H2AC6, H2AC7, H2AX, H2BC10, H2BC15, H2BC21,
H2BC4, H2BC6, H2BC7, H2BC8, H3-4, HABP2, HACL1, HADH, HARS1, HAT1, HAUS3, HAVCR2, HAX1, HBA1, HBA2, HBE1, HBG1, HBG2, HCFC2, HCST, HDAC1, HDAC8, HDAC9, HDDC2, HDHD2,
HDX, HECTD4, HECW2, HEXIM1, HEY1, HEY2, HGF, HGSNAT, HHAT, HHIPL2, HIBADH, HIGD1A, HIKESHI, HILPDA, HINFP, HINT3, HLA-DOA, HLA-DQA1, HLA-F, HMBS, HMCES, HMGCS1, HMGN3, HMOX2, HNRNPA0,
HNRNPA1, HNRNPD, HNRNPDL, HNRNPF, HNRNPK, HOMER2, HOXB6, HOXB7, HOXC6, HOXD3, HP1BP3, HPS4, HRAS, HRH1, HSD17B10, HSD17B13, HSD17B4, HSD17B6, HSPA6, HSPB1, HSPBAP1, HSPBP1, HSPD1, HTR1A, HTR2A,
HTR3A, HTR3C, HUNK, HVCN1, HYAL1, HYDIN, HYOU1, IARS1, ICAM1, ICAM3, ICAM4, ID1, ID2, IDH1, IDH3B, IDO1, IFI44, IFITM2, IFNAR1, IFNGR2, IFT122, IFT172, IFT22, IFT46, IFT57,
IGFBP7, IGSF6, IHH, IK, IKBKB, IKBKG, IL13RA2, IL15, IL15RA, IL17C, IL17RB, IL17RE, IL1A, IL1B, IL24, IL27, IL2RB, IL33, IL36B, IL37, IL3RA, IL5RA, IL6, IL6R, ILF2,
IMPACT, INCENP, ING2, ING3, ING4, INMT, INPP5D, INTS10, INTS3, INTS6, IP6K2, IPO5, IREB2, IRF2, IRF2BP1, IRF2BP2, IRF8, IRX1, IRX2, ISY1, ITCH, ITGA10, ITGA2B, ITGA9, ITGB4,
ITLN1, ITPA, ITSN1, JAM2, JARID2, JHY, JTB, JUP, KANK2, KANSL1L, KAT6B, KATNBL1, KBTBD8, KCNA10, KCNAB1, KCND3, KCNE4, KCNJ5, KCNJ5-AS1, KCNJ8, KCNK13, KCNK17, KCNK2, KCNK5, KCNRG,
KCNT2, KCTD14, KCTD20, KCTD6, KDELR1, KDM4C, KDM7A, KDM8, KHK, KIAA0319L, KIAA0753, KIF11, KIF14, KIF16B, KIF20B, KIF22, KIF7, KIFBP, KIT, KITLG, KLF1, KLF13, KLF2, KLF4, KLF6,
KLF9, KLHDC3, KLHL21, KLK14, KLRC4, KMT2A, KPNA1, KPNA3, KPNA4, KPNA5, KRABD1, KRAS, KRI1, KRT6A, KRT6B, KRT6C, KRT8, KRT81, KRTCAP3, KTN1, KXD1, LAD1, LAMA4, LAMP3, LAMTOR2,
LAMTOR3, LANCL3, LAP3, LAPTM4B, LARGE1, LARP1B, LARP4B, LAS1L, LCMT1, LCN1, LCOR, LCP2, LDB2, LDLRAD1, LEAP2, LENG9, LETMD1, LGALS1, LGALS3BP, LGALS8, LGI1, LHFPL6, LILRA2, LILRA3, LIMK1,
LIMK2, LIMS1, LIMS2, LIPH, LIPT1, LLGL2, LMBR1, LMNA, LMO4, LONRF3, LOX, LOXL1, LPAR2, LPXN, LRFN3, LRFN4, LRG1, LRP10, LRP1B, LRP8, LRR1, LRRC18, LRRC25, LRRC8A, LRRC8E,
LRRTM2, LSM4, LTA4H, LTAP1, LTB4R, LTBR, LTC4S, LTF, LUC7L, LUM, LUZP6, LZIC, MACC1, MACROD2, MAD2L1, MAD2L1BP, MAD2L1P1, MAEA, MAF1, MAFG, MAGED2, MAGEF1, MAGEH1, MAL, MAN1B1,
MAN2B1, MANBAL, MAP1B, MAP1LC3B, MAP1S, MAP2K3, MAP3K19, MAP3K5, MAP3K7, MAP6D1, MAPK1, MAPK13, MAPK6, MAPKAP1, MAPRE2, MARCHF7, MARCHF9, MARCO, MARS2, MARVELD2, MARVELD3, MASP1, MAST4, MAT2A, MATN1,
MAVS, MAX, MBD4, MBNL3, MBOAT2, MBOAT7, MBP, MC1R, MCAM, MCC, MCM2, MCM7, MCMDC2, MCTP2, MCUR1, MDH2, ME2, MECOM, MED19, MED25, MED28, MED29, MED6, MEDAG, MEF2B,
MEOX2, MESP1, METAP1, METTL14, METTL17, METTL22, METTL3, METTL4, METTL6, MEX3C, MFAP1, MFN1, MFSD1, MGAT4A, MGAT4B, MGLL, MGST2, MGST3, MIB1, MIB2, MIER1, MIER2, MIF, MIMS2, MINDY1,
MIOS, MIR1244-1, MISO1, MKLN1, MKS1, MLEC, MLF2, MLLT11, MLYCD, MMAB, MMACHC, MMP13, MMP14, MMP15, MMP28, MMP3, MMP8, MMS19, MOB3C, MOB4, MOCOS, MOGAT2, MORC3, MORF4, MPDU1,
MPHOSPH6, MPP1, MPPE1, MPZL2, MPZL3, MRAS, MRPL16, MRPL27, MRPL28, MRPL4, MRPL40, MRPL9, MRPS2, MRPS21, MRPS24, MRPS25, MRPS27, MRPS33, MRRF, MRS2, MRTO4, MS4A2, MS4A3, MS4A8, MSI2,
MSLN, MSRA, MT1E, MTARC2, MTFR1, MTHFD2L, MTHFR, MTMR4, MTMR6, MTNAP1, MTRFR, MTRR, MTUS1, MUC1, MUC4, MUC5B, MUC7, MUL1, MVP, MXD1, MXD3, MXD4, MXI1, MYD88, MYH14,
MYL6, MYLK, MYNN, MYO1C, MYOF, MYSM1, N4BP2, NAA10, NAA20, NAALAD2, NABP2, NAGA, NAMPT, NANS, NAPA, NAPG, NAPSA, NARF, NASP, NAT1, NAT9, NBL1, NCAPH2, NCEH1, NCK2,
NCKAP1, NCOA3, NCOA4, NCOA7, NDFIP1, NDFIP2, NDNF, NDRG1, NDST1, NDUFA5, NDUFA7, NDUFAF3, NDUFB2, NDUFB3, NDUFB8, NDUFS6, NDUFV2, NECAP1, NEDD4, NEDD9, NEIL1, NEK10, NELFB, NF2, NFE2,
NFE2L2, NFKBIB, NFKBIZ, NGRN, NICN1, NIFK, NINJ1, NIPSNAP1, NIPSNAP2, NKIRAS1, NKX2-1, NKX2-5, NKX3-1, NLE1, NLGN4X, NLRC4, NLRP2, NME1, NME7, NMNAT2, NOL11, NOL4, NOLC1, NOMO1, NOP16,
NOP9, NOS2, NOS3, NOX4, NPAS2, NPEPPS, NPNT, NR0B1, NR2F1, NR2F6, NR4A1, NR5A2, NRAS, NRG2, NRIP2, NSMCE3, NSUN2, NSUN5, NT5C, NT5C3A, NT5C3B, NTHL1, NTN4, NTNG1, NUCB1,
NUDC, NUDCD2, NUDT12, NUDT16L1, NUDT4, NUDT6, NUF2, NUMA1, NUMB, NUP160, NUP43, NUP62CL, NUP88, NUP98, NUSAP1, NUTF2, NXF1, NXN, NXT1, OARD1, OAS2, OCLN, ODAD1, ODAM, ODR4,
OGDH, OGFRL1, OIT3, OLR1, OPA3, OPALIN, OPHN1, OR51E1, OR9Q1, ORAI3, OS9, OSBPL10, OSBPL2, OSBPL6, OSM, OTUB2, OXA1L, OXT, P2RX5, P2RY1, P2RY2, P3H2, P4HA2, P4HB, P4HTM,
PA2G4, PAAF1, PABPC1, PAEP, PAFAH1B2, PAFAH1B3, PAICS, PAM, PARD3, PARK7, PARL, PARP14, PARP9, PARVG, PAX6, PAX9, PAXBP1, PBLD, PBX2, PC, PCBP2, PCBP3, PCBP4, PCDH20, PCDHA4,
PCDHA5, PCDHB13, PCDHGA1, PCED1B, PCM1, PCNA, PCNT, PCSK1, PCSK2, PCSK7, PCYOX1, PCYOX1L, PDCD1LG2, PDCD2, PDCD2L, PDCD5, PDE10A, PDE5A, PDGFB, PDGFC, PDGFD, PDGFRA, PDGFRL, PDHB, PDIA3,
PDIA4, PDIA5, PDIK1L, PDK2, PDLIM3, PDLIM4, PDXDC1, PDXDC2P, PDXP, PEAK1, PEBP1, PEBP4, PELI2, PELI3, PELP1, PEX1, PEX10, PEX11A, PEX13, PEX16, PEX19, PFKFB2, PFKFB3, PFKL, PFN1,
PFN2, PGAM2, PGBD5, PGD, PHB1, PHC1, PHC2, PHF13, PHF20, PHF8, PHGDH, PHLDB2, PHOSPHO2, PHPT1, PHYHD1, PI16, PI3, PIAS1, PIAS4, PIGC, PIGG, PIGH, PIGK, PIGL, PIGO,
PIGS, PIGV, PIK3C2A, PIK3CA, PILRA, PIMREG, PIN1, PINX1, PIP, PIP4K2B, PITHD1, PITRM1, PITX2, PKM, PLA2G10, PLA2G1B, PLA2G2F, PLA2G4E, PLAAT4, PLAGL1, PLAT, PLAU, PLAUR, PLD3, PLD5,
PLEKHA5, PLEKHA8P1, PLEKHB1, PLEKHB2, PLEKHG3, PLEKHG5, PLEKHG7, PLK1, PLK4, PLPP1, PLPP5, PLRG1, PNLIP, PNMT, PNO1, PNPLA4, PNPLA7, PNRC2, POC1B, POFUT3, POLA2, POLD2, POLE3, POLK, POLL,
POLR1E, POLR2D, POLR2E, POLR2J2, POLR2J3, POLR3D, POP4, POPDC1, POR, POU2F1, POU5F1, PPA2, PPIA, PPIE, PPIP5K1, PPM1A, PPME1, PPOX, PPP1CA, PPP1CB, PPP1R16A, PPP1R3D, PPP2CA, PPP2R2A, PPP2R3A,
PQBP1, PRCC, PRCP, PRDX2, PRDX3, PRDX5, PREB, PRKAA1, PRKAB1, PRKAB2, PRKACB, PRKCH, PRKCSH, PRKDC, PRKG1, PRKRIP1, PRKY, PRMT1, PRMT9, PRORP, PROS1, PRP4K, PRPF38B, PRPSAP1, PRPSAP2,
PRR4, PRRC2B, PRSS23, PSAT1, PSMA2, PSMA4, PSMA5, PSMA7, PSMB1, PSMB7, PSMC1, PSMC3, PSMC4, PSMC5, PSMD10, PSMD11, PSMD13, PSMD14, PSMD2, PSMD3, PSMD4, PSMD7, PSME1, PSME3, PTBP1,
PTBP2, PTCD3, PTCH1, PTEN, PTGER3, PTGER4, PTGES2, PTGES3, PTGFR, PTGIR, PTGS1, PTGS2, PTH1R, PTK2, PTP4A1, PTP4A3, PTPN14, PTPN20, PTTG1IP, PUF60, PUM2, PURB, PURG, PUS1, PUS3,
PXMP4, PYCR3, PYGB, PYHIN1, QARS, QPCT, QSOX1, RAB11FIP1, RAB18, RAB20, RAB29, RAB31, RAB37, RAB3A, RAB3B, RAB3C, RAB40A, RAB43, RAB5C, RAB7A, RAB8B, RABEPK, RABGGTA, RACK1, RAD51B,
RAD9A, RADIL, RAI2, RALA, RALB, RALGAPB, RAMP1, RAMP3, RANGRF, RAPGEF4, RARG, RASAL1, RASSF6, RASSF8, RBBP5, RBBP6, RBCK1, RBFA, RBKS, RBL2, RBM10, RBM14, RBM18, RBM34, RBM4,
RBM42, RBM47, RBM48, RBM6, RBM7, RBMS2, RBMS3, RBMX2, RBX1, RCAN1, RCAN3, RCN2, RCN3, RDH14, REC8, RECK, RECQL, REEP2, RENBP, RERG, RETREG1, RFC4, RFESD, RFWD3, RGL3,
RGP1, RGS12, RGS13, RGS16, RGS17, RGS4, RHOBTB2, RHOQ, RHOT1, RIBC2, RILP, RIN1, RIOK1, RIPK4, RMC1, RMI2, RNASEH1, RND1, RNF123, RNF128, RNF135, RNF138, RNF141, RNF145, RNF170,
RNF183, RNF185, RNF213, RNF34, RNF5, RNPEP, RPA1, RPA2, RPA3, RPL13A, RPL15, RPL17, RPL18, RPL19, RPL26L1, RPL3, RPL32, RPL35, RPL36, RPL36A, RPL36AL, RPL37, RPL37A, RPL5, RPL6,
RPL7, RPL7A, RPLP0, RPRD1A, RPRD2, RPRM, RPS11, RPS15A, RPS17, RPS27A, RPS4Y1, RPS6KB1, RPS6KL1, RPS7, RPSA, RPUSD1, RPUSD2, RPUSD4, RRM2B, RRP1, RRP7A, RRS1, RSL1D1, RSL24D1, RSPO2,
RSU1, RTCB, RTKN2, RTN1, RTN2, RTN4R, RUNDC3A, RUSC1, RUVBL1, RUVBL2, S100A11, S100A12, S100A3, S100A9, S1PR1, SACK1D, SAE1, SAMD1, SAMD8, SAMHD1, SAP30L, SAR1A, SAT1, SAT2, SATB1,
SBSPON, SC5D, SCAF1, SCAF4, SCFD2, SCG3, SCGB1A1, SCGB3A2, SCGN, SCLT1, SCNN1A, SCNN1B, SCNN1D, SCNN1G, SCOC, SCRIB, SCRN2, SCRN3, SCTR, SCYL2, SDC2, SDC4, SDCCAG8, SDF2, SDF2L1,
SDHAF2, SDHD, SDR16C5, SDS, SDSL, SEBOX, SEC14L1, SEC16A, SEC22A, SEC22C, SEC61G, SELENBP1, SELENOM, SELENON, SEMA3E, SEPTIN5, SEPTIN7, SERBP1, SERF1A, SERF1B, SERF2, SERINC4, SERPINA6, SERPINB1, SERPINB11,
SERPINB3, SERPINE1, SERPINF1, SESN1, SESN3, SETD3, SETD4, SF3A2, SF3A3, SF3B2, SF3B3, SFI1, SFN, SFR1, SFRP1, SFTPA1, SFTPA2, SFTPB, SFTPC, SINHCAF, SLC60A1, SNU13, SPMIP6, SVBP, TCIM,
TENT4A, TLCD3A, TMEM268, TRMO, TSLIG2, UQCC6, VEGFD, VIRMA, VPS50, WASHC2C, WASHC4, WASHC5, YJU2B, ZFTRAF1, ZNG1A

Set: respiratory system
A system of organs subserving the function of respiration and in air-breathing vertebrates consisting typically of the lungs and their nervous and circulatory supply and the channels by which these are continuous with the outer air. (BRENDA Tissue and Enzyme Source Ontology, BTO_0000203)
